Gene set: rassf2
Species: Homo sapiens
Database: Harmonizome dataset GeneRIF Biological Term Annotations
Description: Ras association (RalGDS/AF-6) domain family member 2. This gene encodes a protein that contains a Ras association domain. Similar to its cattle and sheep counterparts, this gene is located near the prion gene. Two alternatively spliced transcripts encoding the same isoform have been reported. [provided by RefSeq, Jul 2008] (NCBI Entrez Gene Database, 9770)
Set type: biological term
Association: gene-biological term associations from literature-supported statements describing functions of genes
Measurement: association by literature curation

Genes (7):
- PAWR (pro-apoptotic WT1 regulator)
- PRNP (prion protein (Kanno blood group))
- STK3 (serine/threonine kinase 3)
- RASSF2 (Ras association domain family member 2)
- RASSF1 (Ras association domain family member 1)
- MAPK1 (mitogen-activated protein kinase 1)
- STK4 (serine/threonine kinase 4)
